Organism: Gallus gallus
Source: Gene Ontology annotations
Aspect: biological process
Evidence codes: IBA biological aspect of ancestor

Genes annotated directly (1):
- KBTBD13 (kelch repeat and BTB domain containing 13): involved in, IBA

GO term: regulation of the force of skeletal muscle contraction
Any process that modulates the frequency, rate or extent of the force of skeletal muscle contraction. The force of skeletal muscle contraction is produced by acto-myosin interaction processes through the formation of cross bridges.
Identifier: GO:0014728
Parent terms: is a regulation of skeletal muscle contraction by chemo-mechanical energy conversion
